response to cadmium ion (GO:0046686)
Caenorhabditis elegans, WormEnrichr library Coexpression Predicted GO Biological Process 2018

Set type: genes predicted for the term from their co-expression with genes already linked to it

Genes (199):
R07E3.4, sma-4, lipl-4, asp-6, swt-6, tdo-2, lys-1, sma-5, tbc-14, abhd-5.1, mrp-2, asp-8, nas-5, cpz-2, F56F10.1, cyp-33E2, catp-1, asp-5, acl-7, sek-4, asp-3, Y32F6A.4, nhr-112, R102.4, K07E1.1,
trak-1, F56D2.5, mlk-1, ncr-1, klf-1, ets-9, sbp-1, cebp-1, fat-2, fat-5, nhr-8, pah-1, aagr-2, Y70G10A.3, sid-2, mpk-2, C04E12.4, act-5, F35C8.5, glna-1, lfe-2, lec-8, ctsa-3.1, Y105C5A.24, pgp-12,
nipi-3, pcp-1, coq-1, nhr-80, thn-2, ctsa-2, gly-5, lys-2, B0303.11, catp-7, hxk-2, C18B2.5, pcp-4, pgp-3, osm-11, R08F11.1, bar-1, C49C3.9, T16G12.1, slc-17.4, pqm-1, cyp-34A9, haf-7, Y7A5A.1, R09F10.1,
cdr-4, cnnm-2, kcc-1, aex-1, nkb-3, scrm-1, ctsa-1.1, cyp-14A5, lgmn-1, C26B9.5, spl-3, haf-4, cyp-33C8, C01B10.3, gcy-28, Y51B9A.9, snf-3, alx-1, ppk-3, sma-10, kin-16, cyp-34A5, catp-3, cyp-35A2, srp-6,
mlt-7, acy-4, clp-4, K08D8.5, clc-1, pbo-4, F11F1.1, cyp-34A8, cpr-3, T19D12.4, twk-34, let-23, C18B2.4, pgp-6, pcp-3, nspg-6, lys-7, haf-9, gtl-1, pod-2, F47E1.2, apy-1, cyp-33C9, hzl-1, tmem-135,
R07E3.1, mrp-3, cup-16, acl-12, kcc-2, vha-6, pept-3, ipla-2, cpna-1, cyp-33C7, sulp-7, itr-1, prx-13, Y51A2D.13, AC3.5, gba-1, aman-3, Y47G6A.5, tat-2, F20G2.5, acox-1.5, cdr-2, mans-2, aagr-1, zipt-2.1,
gcp-2.1, ets-4, fshr-1, srdh-1, hyl-2, dlk-1, pvf-1, ttm-2, cat-4, F57B9.3, ctl-2, strt-10, ctsa-1.2, ftn-1, bcat-1, adt-2, syx-2, F32H5.1, Y38F2AR.12, Y32F6A.5, swt-1, slc-17.6, acox-1.4, gon-2, cyp-33E1,
bas-1, msi-1, sulp-2, mrp-1, fat-6, abhd-3.1, nhx-4, C31H5.6, pgp-11, F19C7.2, tat-1, fbl-1, F09G2.1, eat-17, asm-2, hizr-1, D2030.2, srp-8, smp-2, rhr-1, nlp-40, pcp-2, abt-4, kgb-2
